# potassium ion transport

Organism: Rattus norvegicus
Source: Gene Ontology annotations
Aspect: biological process
Evidence codes: IBA biological aspect of ancestor; IDA direct assay; IEA electronic annotation; IMP mutant phenotype; ISO sequence orthology; ISS sequence or structural similarity; TAS traceable author statement

The directed movement of potassium ions (K+) into, out of or within a cell, or between cells, by means of some agent such as a transporter or pore.

Genes annotated directly (55):
- Abcc9 (ATP binding cassette subfamily C member 9): involved in, IDA PMID:11567030; IEA
- Aqp1 (aquaporin 1): involved in, IEA; ISO
- Atp1a1 (ATPase Na+/K+ transporting subunit alpha 1): involved in, IDA PMID:12093728; IDA PMID:16624992; IEA
- Atp1a2 (ATPase Na+/K+ transporting subunit alpha 2): involved in, IDA PMID:12093728; IDA PMID:16624992; IEA
- Atp1a3 (ATPase Na+/K+ transporting subunit alpha 3): involved in, IDA PMID:12093728; IEA
- Atp1a4 (ATPase Na+/K+ transporting subunit alpha 4): involved in, TAS PMID:12112599; IEA
- Atp1b1 (ATPase Na+/K+ transporting subunit beta 1): involved in, IDA PMID:16624992; IEA
- Atp1b3 (ATPase Na+/K+ transporting subunit beta 3): involved in, IDA PMID:16624992; IEA
- Cnga2 (cyclic nucleotide gated channel subunit alpha 2): involved in, IDA PMID:10377344; IEA
- Cnga4 (cyclic nucleotide gated channel subunit alpha 4): involved in, IDA PMID:10377344
- Gja5 (gap junction protein, alpha 5): involved in, IDA PMID:7554128
- Kcna3 (potassium voltage-gated channel subfamily A member 3): involved in, TAS PMID:2351830; IEA
- Kcna4 (potassium voltage-gated channel subfamily A member 4): involved in, TAS PMID:2384173; IEA
- Kcnb1 (potassium voltage-gated channel subfamily B member 1): acts upstream of or within, IDA PMID:15046870 | involved in, IDA PMID:8189205; IDA PMID:9305895; IMP PMID:9545040; IEA
- Kcnb2 (potassium voltage-gated channel subfamily B member 2): involved in, IDA PMID:9305895; IEA
- Kcnc2 (potassium voltage-gated channel subfamily C member 2): involved in, IDA PMID:1879548; IDA PMID:2367536; IDA PMID:8120636; IEA; 1 more
- Kcnd2 (potassium voltage-gated channel subfamily D member 2): involved in, TAS PMID:10330244; IEA
- Kcnd3 (potassium voltage-gated channel subfamily D member 3): involved in, TAS PMID:10325948; IDA PMID:17057713; IDA PMID:8831489; IDA PMID:9001401; 3 more
- Kcnf1 (potassium voltage-gated channel modifier subfamily F member 1): involved in, IDA PMID:9305895; IEA
- Kcng1 (potassium voltage-gated channel modifier subfamily G member 1): involved in, IDA PMID:9305895; IEA
- Kcnh1 (potassium voltage-gated channel subfamily H member 1): involved in, IDA PMID:31490124; IEA; ISO
- Kcnh2 (potassium voltage-gated channel subfamily H member 2): involved in, IDA PMID:11212207; IDA PMID:9390998; IDA PMID:9664620; IEA; 1 more
- Kcnh3 (potassium voltage-gated channel subfamily H member 3): involved in, IDA PMID:9824707; IEA; ISO
- Kcnh5 (potassium voltage-gated channel subfamily H member 5): involved in, IDA PMID:10594062; IDA PMID:10882483; IEA; ISS; 1 more
- Kcnh6 (potassium voltage-gated channel subfamily H member 6): involved in, IDA PMID:9390998; IEA
- Kcnh7 (potassium voltage-gated channel subfamily H member 7): involved in, IDA PMID:11212207; IDA PMID:9390998; IEA; ISO
- Kcnh8 (potassium voltage-gated channel subfamily H member 8): involved in, IDA PMID:9714851; IEA; ISO
- Kcnj1 (potassium inwardly-rectifying channel, subfamily J, member 1): involved in, IDA PMID:11567030; IMP PMID:16906771; IEA
- Kcnj11 (potassium inwardly-rectifying channel, subfamily J, member 11): involved in, IMP PMID:16048905; IDA PMID:17097686; IEA
- Kcnj16 (potassium inwardly-rectifying channel, subfamily J, member 16): involved in, IDA PMID:19665991; IEA
- Kcnj8 (potassium inwardly-rectifying channel, subfamily J, member 8): involved in, IMP PMID:16048905; IDA PMID:17097686; IEA
- Kcnk18 (potassium two pore domain channel subfamily K member 18): acts upstream of or within, ISO | involved in, ISS; IEA; ISO
- Kcnk3 (potassium two pore domain channel subfamily K member 3): involved in, IDA PMID:15282272
- Kcnk5 (potassium two pore domain channel subfamily K member 5): involved in, ISO
- Kcnk9 (potassium two pore domain channel subfamily K member 9): involved in, IDA PMID:15282272
- Kcnma1 (potassium calcium-activated channel subfamily M alpha 1): acts upstream of or within, ISO | involved in, IEA; ISO
- Kcnmb1 (potassium calcium-activated channel subfamily M regulatory beta subunit 1): involved in, IEA; IBA
- Kcnmb2 (potassium calcium-activated channel subfamily M regulatory beta subunit 2): involved in, IEA; IBA; ISO
- Kcnmb3 (potassium calcium-activated channel subfamily M regulatory beta subunit 3): involved in, IEA; IBA; ISO
- Kcnmb4 (potassium calcium-activated channel subfamily M regulatory beta subunit 4): involved in, IEA; ISS; IBA; ISO
- Kcnn2 (potassium calcium-activated channel subfamily N member 2): involved in, IDA PMID:11323678; TAS PMID:20562108; TAS PMID:8781233; TAS PMID:9774106; 1 more
- Kcnn3 (potassium calcium-activated channel subfamily N member 3): involved in, IMP PMID:11245600; IMP PMID:11533126; IMP PMID:17459146; IEA
- Kcnn4 (potassium calcium-activated channel subfamily N member 4): involved in, IDA PMID:10532960; IEA
- Kcnq1 (potassium voltage-gated channel subfamily Q member 1): involved in, IDA PMID:16133261; IEA
- Kcnq4 (potassium voltage-gated channel subfamily Q member 4): acts upstream of or within, ISO | involved in, IDA PMID:17021181; IEA
- Kcnq5 (potassium voltage-gated channel subfamily Q member 5): acts upstream of or within, ISO | involved in, IMP PMID:12032157; IEA
- Kcnt1 (potassium sodium-activated channel subfamily T member 1): involved in, IDA PMID:12628167; IEA
- Kcnt2 (potassium sodium-activated channel subfamily T member 2): acts upstream of or within, IDA PMID:14684870 | involved in, IEA
- Kcnu1 (potassium calcium-activated channel subfamily U member 1): acts upstream of or within, ISO | involved in, IEA; ISO
- Scn4a (sodium voltage-gated channel alpha subunit 4): involved in, IMP PMID:20926383
- Slc12a1 (solute carrier family 12 member 1): involved in, IDA PMID:16291577
- Slc12a2 (solute carrier family 12 member 2): involved in, IMP PMID:12556450
- Slc12a5 (solute carrier family 12 member 5): involved in, IDA PMID:10942735; IDA PMID:15175220; IDA PMID:9374636
- Slc17a7 (solute carrier family 17 member 7): involved in, IDA PMID:25433636
- Tmem43 (transmembrane protein 43): acts upstream of or within, ISO | involved in, ISO

Genes annotated directly: acts upstream of or within, ISO | involved in, IEA (4):
- Kcna5 (potassium voltage-gated channel subfamily A member 5)
- Kcnj10 (potassium inwardly-rectifying channel, subfamily J, member 10)
- Kcna10 (potassium voltage-gated channel subfamily A member 10)
- Kcnj15 (potassium inwardly-rectifying channel, subfamily J, member 15)

Genes annotated directly: acts upstream of or within, ISO (9):
- Slc9a8 (solute carrier family 9 member A8)
- Tsc1 (TSC complex subunit 1)
- Kcnk2 (potassium two pore domain channel subfamily K member 2)
- Kcnk16 (potassium two pore domain channel subfamily K member 16)
- Cdkn1b (cyclin-dependent kinase inhibitor 1B)
- Cdk2 (cyclin dependent kinase 2)
- Nsf (N-ethylmaleimide sensitive factor, vesicle fusing ATPase)
- Vps4b (vacuolar protein sorting 4 homolog B)
- Lrrc52 (leucine rich repeat containing 52)

Genes annotated directly: involved in, IEA (41):
- Abcc8 (ATP binding cassette subfamily C member 8)
- Atp12a (ATPase H+/K+ transporting non-gastric alpha2 subunit)
- Atp1b2 (ATPase Na+/K+ transporting subunit beta 2)
- Atp1b4 (ATPase Na+/K+ transporting family member beta 4)
- Atp4a (ATPase H+/K+ transporting subunit alpha)
- Atp4b (ATPase H+/K+ transporting subunit beta)
- Hcn1 (hyperpolarization-activated cyclic nucleotide-gated potassium channel 1)
- Hcn2 (hyperpolarization activated cyclic nucleotide gated potassium and sodium channel 2)
- Hcn3 (hyperpolarization-activated cyclic nucleotide-gated potassium channel 3)
- Hcn4 (hyperpolarization activated cyclic nucleotide-gated potassium channel 4)
- Kcna1 (potassium voltage-gated channel subfamily A member 1)
- Kcna2 (potassium voltage-gated channel subfamily A member 2)
- Kcna6 (potassium voltage-gated channel subfamily A member 6)
- Kcna7 (potassium voltage-gated channel subfamily A member 7)
- Kcnab1 (potassium voltage-gated channel subfamily A regulatory beta subunit 1)
- Kcnab2 (potassium voltage-gated channel subfamily A regulatory beta subunit 2)
- Kcnab3 (potassium voltage-gated channel subfamily A regulatory beta subunit 3)
- Kcnc1 (potassium voltage-gated channel subfamily C member 1)
- Kcnc4 (potassium voltage-gated channel subfamily C member 4)
- Kcnd1 (potassium voltage-gated channel subfamily D member 1)
- Kcne1 (potassium voltage-gated channel subfamily E regulatory subunit 1)
- Kcne2 (potassium voltage-gated channel subfamily E regulatory subunit 2)
- Kcne3 (potassium voltage-gated channel subfamily E regulatory subunit 3)
- Kcng2 (potassium voltage-gated channel modifier subfamily G member 2)
- Kcng3 (potassium voltage-gated channel modifier subfamily G member 3)
- Kcng4 (potassium voltage-gated channel modifier subfamily G member 4)
- Kcnh4 (potassium voltage-gated channel subfamily H member 4)
- Kcnj13 (potassium inwardly-rectifying channel, subfamily J, member 13)
- Kcnj14 (potassium inwardly-rectifying channel, subfamily J, member 14)
- Kcnj3 (potassium inwardly-rectifying channel, subfamily J, member 3)
- Kcnj4 (potassium inwardly-rectifying channel, subfamily J, member 4)
- Kcnj5 (potassium inwardly-rectifying channel, subfamily J, member 5)
- Kcnj6 (potassium inwardly-rectifying channel, subfamily J, member 6)
- Kcnj9 (potassium inwardly-rectifying channel, subfamily J, member 9)
- Kcnk6 (potassium two pore domain channel subfamily K member 6)
- Kcnn1 (potassium calcium-activated channel subfamily N member 1)
- Kcnq2 (potassium voltage-gated channel subfamily Q member 2)
- Kcnq3 (potassium voltage-gated channel subfamily Q member 3)
- Kcns3 (potassium voltage-gated channel, modifier subfamily S, member 3)
- Kcnv1 (potassium voltage-gated channel modifier subfamily V member 1)
- Kcnv2 (potassium voltage-gated channel modifier subfamily V member 2)

Genes annotated directly: involved in, IEA; ISS; ISO (5):
Kcnj12 Kcnc3 Kcns2 Kcns1 Kcnj2

Further genes annotated to more specific terms (61):
Abcb8 Alg10 Ccdc51 Clns1a Fxyd2 Fxyd4 Ghitm Hpn Kcne4 Kcne5 Kcnip2 Kcnk1 Kcnk10 Kcnk12 Kcnk13 Kcnk15 Kcnk4 Kcnk7 Large1 Letm1 Lrg1 Lrrc26 Lrrc38 Lrrc55 Lrtm2
Mcoln1 Mcoln3 Nalcn P2rx7 P2ry12 Pkd2l1 Slc12a3 Slc12a4 Slc12a6 Slc12a7 Slc12a8 Slc12a9 Slc17a6 Slc1a3 Slc24a1 Slc24a2 Slc24a3 Slc24a4 Slc24a5 Slc9a1 Slc9a2 Slc9a3 Slc9a4 Slc9a5 Slc9a6
Slc9a7 Slc9a9 Slc9c1 Slc9c2 Slc9d1 Snap25 Tmem175 Tmem38a Tmem38b Trpm5 Wnk4

Identifier: GO:0006813
Synonyms: cellular potassium ion transport
Parent terms: is a metal ion transport
Child terms with annotated genes: potassium ion transmembrane transport (166)
